microRNA set: Eng
Species: Rattus norvegicus
Database: miEAA, miRTarBase mature

microRNAs (1):
- rno-miR-208a-3p
